Set: Thymic stromal lymphopoietin (TSLP) pathway
Species: Homo sapiens
Database: Enrichr library BioPlanet 2019
Set type: genes taking part in a curated pathway
Resource: https://tripod.nih.gov/bioplanet/

Genes (90):
IL4, CLDN4, SLC44A1, PSMA2, JAG1, ICAM1, IL15, PDCD6, CXCL13, CCL2, IL13, CXCL1, PSME1, KYNU, CCL4, CD1E, CXCL5, IL6, CCL17, IL1B, TFRC, CCL11, TNFSF4, CCL22, TNFSF14,
OCLN, CCR7, CCL16, CCR2, PSMB9, IL15RA, CD9, CLDN7, IL2RG, CD276, CD1B, PSMC5, CD83, IDO1, CD86, CCL24, CCR1, IL7R, TNFRSF4, IL10, PSMB4, CXCL2, PSMA1, TNFRSF11A, LAMP3,
CD84, PDCD5, IL3RA, PSMD11, NME1, PSMB10, PSMB1, CD274, CD80, CLDN1, TGFB1, CCR6, CD40, CXCL9, CSF1, CCR5, BCL3, CCL19, PSMA4, IL1R1, CXCL3, CCL3, TNFRSF11B, PSMB2, CD1A,
IL2RA, CCL13, IRF2, IRF1, PSMA5, CXCL10, TNFRSF9, CXCL8, CD82, PSME2, CISH, CCL18, MYC, PSMB8, CCL20
